GO term: lithium:proton antiporter activity
Species: Homo sapiens
Database: Gene Ontology annotations
Description: Enables the transfer of a solute or solutes from one side of a membrane to the other according to the reaction: Li+(in) + H+(out) = Li+(out) + H+(in).
Identifier: GO:0010348
Synonyms: lithium:hydrogen antiporter activity
Parent terms: is a metal cation:proton antiporter activity
Aspect: molecular function
Evidence codes: IDA direct assay; IMP mutant phenotype

Genes annotated directly (1):
- SLC9B2 (solute carrier family 9 member B2): enables, IMP PMID:18000046; IMP PMID:28154142; IDA PMID:36177733
